# Cystosarcoma phyllodes

Organism: Homo sapiens
Source: Enrichr library Rare Diseases GeneRIF Gene Lists
Set type: genes associated with a disease
Resource: https://www.ncbi.nlm.nih.gov/gene/about-generif

Genes (69):
MIB1 MKI67 HIF1A SOX10 CA9 ESR2 TERT COL3A1 TP63 ALDH1A1 VEGFA GATA3 TWIST1 HOXB13 ENG PAX3 IGF2 ESR1 POSTN FOXC2 ANAPC7 SIX1 PGR LAMC2 MED12
FXYD3 YAP1 EGFR PAX8 GLUD1 SLC1A5 HBEGF PIK3CA CTNNB1 TCN1 ST6GALNAC2 EZH2 PAX2 PDGFRB KIT AR FGFR1 UCHL1 SPARC DCN PDGFRA LOXL2 CEACAM6 IGF1R CDH1
CEACAM5 CDKN2A NF1 SDHB NAB2 RB1 KRT15 MME CTNNA1 GLS CD34 CGB3 FAP AXL IGF2BP3 STAT6 MIR21 BIRC5 TP53
